Disease: developmental and epileptic encephalopathy 101
Species: Xenopus tropicalis
Database: Alliance of Genome Resources disease annotations
Description: A developmental and epileptic encephalopathy characterized by early infantile epileptic encephalopathy and severe global developmental delay that has material basis in homozygous mutation in the GRIN1 gene on chromosome 9q34.
Identifier: DOID:0070387
Synonyms: DEE101; early infantile epileptic encephalopathy 101
Parent terms: is a autosomal recessive disease; is a developmental and epileptic encephalopathy
Evidence codes: IEA electronic annotation

Associated genes (1):
- grin1 (glutamate ionotropic receptor NMDA type subunit 1): implicated via orthology, IEA based on GRIN1 (Hsa)
